Set: PMC10248509-Data Sheet 6.CSV--GSE66724 DE-Genes AND GSE22255 DE-Genes NOT Autophagy NOT GSE58294 DE-genes NR4A2
Species: Homo sapiens
Database: Enrichr library Rummagene transcription factors
Study: PMC10248509, GSE66724, GSE22255, GSE58294
Set type: gene sets mined from supplementary tables of open-access papers
Resource: https://rummagene.com/

Genes (85):
AMER3, ARHGAP28, ATL1, BCLAF3, BRSK2, BTNL9, CABLES1, CC2D2A, CCBE1, CCDC136, CCZ1, CCZ1B, CD9, CDC42BPA, CEACAM21, CFDP1, CHCHD5, CTXND1, DYNC2LI1, EFEMP1, ELF5, ESRRA, ETS2, FAM124A, FGD2,
FNDC5, GLI2, GPR4, GRIN2A, GRWD1, GUCY2C, HFE, HRH3, HTR4, IRS4, KCNIP3, KIAA2012, KLK15, KLK4, LPAR1, LTN1, MAGI3, MAST2, METTL14, MYO1H, NRL, NRP2, NUDT5, OGFOD1, OGFRL1,
PAPPA2, PARP14, PFKFB1, PGAM5, PKD1L2, PLA2G12A, PLCD3, PODN, POU3F3, PPP1R13L, PRDM6, PRKG2, RSKR, SACK1E, SAP30BP, SEPSECS, SLC17A3, SMR3B, SPN, SPP1, SPSB1, SPTBN4, SRPX2, SS18, STAT2,
STK32A, SV2A, TGM2, TMEM102, TMPRSS6, TNF, TSC22D1, WNK4, ZCCHC7, ZMYND8
